LORATADINE
Homo sapiens, DGIdb

Targets (17):
- AR (androgen receptor): DTC
- CCL17 (C-C motif chemokine ligand 17): NCI
- CYP2C19 (cytochrome P450 family 2 subfamily C member 19): DTC
- CYP2C9 (cytochrome P450 family 2 subfamily C member 9): DTC
- CYP2D6 (cytochrome P450 family 2 subfamily D member 6 (gene/pseudogene)): DTC
- CYP3A5 (cytochrome P450 family 3 subfamily A member 5): PharmGKB
- GMNN (geminin DNA replication inhibitor): DTC
- HIF1A (hypoxia inducible factor 1 subunit alpha): DTC
- HRH1 (histamine receptor H1): inhibitor; ChEMBL, GuideToPharmacology, TEND, TTD, TdgClinicalTrial
- KCNA5 (potassium voltage-gated channel subfamily A member 5): NCI
- MAPK1 (mitogen-activated protein kinase 1): DTC
- MPO (myeloperoxidase): NCI
- NPSR1 (neuropeptide S receptor 1): DTC
- SLC6A15 (solute carrier family 6 member 15): inhibitor; DTC, GuideToPharmacology
- TAC1 (tachykinin precursor 1): NCI
- TRPV2 (transient receptor potential cation channel subfamily V member 2): blocker; GuideToPharmacology
- TSHR (thyroid stimulating hormone receptor): DTC
